# PHENIDONE

Organism: Homo sapiens
Source: Probes & Drugs

Targets (5):
- ALOX12 (arachidonate 12-lipoxygenase, 12S type): biochemical pActivity 7.0
- ALOX15 (arachidonate 15-lipoxygenase): biochemical pActivity 6.38
- ALOX5 (arachidonate 5-lipoxygenase): biochemical pActivity 5.89; cellular pActivity 5.89
- PTGS1 (prostaglandin-endoperoxide synthase 1): biochemical pActivity 4.47; cellular pActivity 4.89
- PTGS2 (prostaglandin-endoperoxide synthase 2): biochemical pActivity 4.47; cellular pActivity 4.89
